Relations of Homo sapiens PTF1A in curated interaction databases, through Pathway Commons

PTF1A interacts with AAMP (BioGRID) [PMID 25355311]; CCDC27 (BioGRID) [PMID 25355311]; CCNDBP1 (BioGRID) [PMID 25355311]; KAT2A (BioGRID) [PMID 18834332]; KAT2B (BioGRID) [PMID 18834332]; RBPJ (BioGRID) [PMID 25355311]; RBPJL (BioGRID) [PMID 18834332]; RPGRIP1 (BioGRID) [PMID 25355311]; SPATA7 (BioGRID) [PMID 25355311]; TCF12 (HPRD) [PMID 1720355]; TCF3 (BioGRID) [PMID 18834332]; TCF4 (BioGRID) [PMID 25355311]; TRIP12 (BioGRID) [PMID 25355311]; ZW10 (BioGRID) [PMID 25355311].
PTF1A is in a complex with TCF12 (CORUM) [PMID 11562365].